Organism: Homo sapiens
Source: ChEA3, GTEx co-expression library
Content: the 300 genes whose expression follows the factor's most closely across GTEx samples

Co-expressed genes (300):
MBD2, MOB1A, IQGAP1, SP3, ZNF217, MIS18BP1, ZNF800, TCEA2, PTBP3, NFKB1, SP100, MCM9, TENT2, TNFAIP8, ERI3, PLEKHF2, TRIM38, ZNF428, AQR, RPS6KL1, DCLRE1C, MAPRE3, DYNLL2, CDC42, IFI16,
ZNF667-AS1, TET2, ATP11B, ACAP2, CDIP1, PIN1, LSM8, AMIGO1, NGRN, FRS3, C3orf18, EVI5L, NPAT, MAP6, FAM91A1, CCDC106, SP1, DCTN1, GNAI3, ATP7A, CLIC1, PPP1R3F, OTUD6B-AS1, MRE11, NCOA3,
MPP2, SERP2, CDK12, ERICH1, MEGF8, ZNF845, CCDC92, ABHD8, NRSN2, NUDCD3, ZNF415, CAMTA1, ELF4, IRAK4, MCMBP, ARL3, BTRC, TCEAL2, CASP2, SNHG33, TUT7, KDM5A, BTG1, SKP1, TCEAL5,
LRRC57, APBB1, SPG11, REEP2, MRFAP1, SLC10A7, REL, QTRT2, PGGT1B, ABHD14A, NKIRAS1, CD58, TP53, BNIP2, ATXN3, TNFRSF10A, TMEM9, RNF135, NAT14, MORN4, MCUB, DHX8, GET1, NIPBL, COA5,
TTC7B, DNAL1, KLC2, BMERB1, PNMA8A, MAPT, MOCS2, WASHC4, STAT6, FN3K, SWAP70, ATP6V0E2, ANKRD13B, ANK2, MR1, ATAT1, CAPZA1, STK17B, RABL6, GNAO1, CPT1C, ADGRB3, BBS5, TTBK1, PNMA1,
GDI1, DNAJC18, LINC02693, NYAP1, VTI1A, SLC41A3, CHST10, SNAP47, PODXL2, HNRNPF, AMZ2P1, CRMP1, GPRASP3, RNFT2, USP11, RPRD1A, ARPC2, MKKS, MAN2B1, DUSP11, NR4A2, ABI2, ICA1L, DZIP1, WDR26,
SERTAD2, RAB11FIP3, BAZ1A, NOL4, ACTR3, POMGNT2, FAM219A, NCK1, SCAF11, KIF1B, TCEAL6, NF2, ATP6V0A1, CXorf38, IGIP, SMARCD3, BRWD3, PPP1R9A, ABCB9, ASIC3, DHX15, SIRT3, PRKD2, FAM241B, IFT46,
PTBP1, CLIP3, KIAA0408, SOBP, TRIM37, MASTL, GPRASP2, ARF6, HABP4, SLC30A6, KNDC1, PFN2, PTOV1, BRSK1, FAM169A, YWHAE, DCLK2, TSPYL1, B4GALNT4, TMEM25, DNAJC27-AS1, KIF1A, TUSC2, ACSL6, POLR2I,
ATPAF1, KCNQ2, BEX3, B4GAT1, ZER1, PGBD5, FRRS1L, LRRC4B, ATAD2B, PARP4, PRPF40A, GRIK5, XRN1, IQSEC2, ZNF285, ROGDI, PTPA, LRRK1, TMEM240, WASF2, RNF169, BEX2, ASTN1, ZNF654, BEX4,
STK4, MAP1LC3A, CACNA1B, STMN3, MLF2, KAT6A, STOML1, DLG4, TMEM161B-DT, CD99P1, BSCL2, FDX2, PREPL, DENND5B, HDAC11, PRRT1, CELF4, NCAM1, DYNC1I1, RAP1B, SCAMP5, MFSD1, CREB1, GDAP1, PELI3,
B4GALNT1, UCK1, HCP5, BCL10, SNPH, MAPK8IP2, SINHCAF, MAGEH1, APC2, CALM2, CCDC184, CADM2, KIFAP3, CSMD1, DZIP3, FAM168A, RAB8A, CACNG7, ZSCAN18, NEURL1, TSPAN14, PURG, RIPPLY2, RALYL, ATP9A,
CNNM1, PHYHIPL, FAM135B, ZNF771, MED30, JAKMIP2, GDAP1L1, DOCK3, SYT11, ARPC5, LINC01963, TRADD, RIT1, ZIM2-AS1, IRF2, ERAP1, CAMK2B, CSRNP2, CKB, PKN2, MAPK10, MAPK9, MAP3K2, NDRG4, POLR2F

Transcription factor: ELF1 (E74 like ETS transcription factor 1)
